# nuclear export (GO:0051168)

Organism: Saccharomyces cerevisiae
Source: YeastEnrichr library GO Biological Process 2018
Set type: genes annotated to a Gene Ontology biological process

Genes (23):
- BCP1 (protein-transporting protein BCP1)
- CRM1 (exportin CRM1)
- CSE1 (importin-alpha export receptor)
- GLE2 (RNA export factor GLE2)
- MSN5 (karyopherin MSN5)
- NSP1 (FG-nucleoporin NSP1)
- NUP1 (FG-nucleoporin NUP1)
- NUP100 (FG-nucleoporin NUP100)
- NUP116 (FG-nucleoporin NUP116)
- NUP120 (Nup120p)
- NUP133 (Nup133p)
- NUP145 (nucleocytoplasmic transporter NUP145)
- NUP157 (Nup157p)
- NUP159 (FG-nucleoporin NUP159)
- NUP170 (Nup170p)
- NUP188 (Nup188p)
- NUP2 (nucleoporin NUP2)
- NUP60 (FG-nucleoporin NUP60)
- NUP82 (linker nucleoporin NUP82)
- SAC3 (Sac3p)
- UBS1 (Ubs1p)
- YRB1 (Ran GTPase-binding protein YRB1)
- YRB2 (Yrb2p)
